# cellular response to brain-derived neurotrophic factor stimulus

Organism: Homo sapiens
Source: miEAA, miRPathDB GO Biological process mature

microRNAs (2):
- hsa-miR-4527
- hsa-miR-6503-5p
